mesodermal cell fate specification
Homo sapiens, miEAA, miRPathDB GO Biological process mature

microRNAs (1):
- hsa-miR-29a-3p
